antennal coeloconic sensillum ac3
Drosophila melanogaster, FlyBase phenotype annotations (phenotypic class, or the anatomical structure affected)

Coeloconic olfactory sensillum of the antenna that is innervated by two olfactory receptor neurons (ORN), one expressing Or35a and Ir76a and the other expressing either Ir75b or Ir75c (Prieto-Godino et al., 2017; Benton et al., 2025). These sensilla are present on the posterior antennal surface (Benton et al., 2009).

Identifier: FBbt:00110022
Synonyms: antennal coeloconic sensillum C2
Parent terms: is a coeloconic sensillum of antennal segment 3

Genes whose perturbation gives this phenotype (1):
- ham (hamlet): ham<1> (somatic clone) PMID:22197833
